Disease: optic atrophy 5
Species: Caenorhabditis elegans
Database: Alliance of Genome Resources disease annotations
Description: An optic atrophy characterized by degeneration of retinal ganglion cells resulting in slowly progressive visual loss with variable onset from the first to third decades that has material basis in heterozygous of mutation in DNM1L on chromosome 12p11.21.
Identifier: DOID:0111438
Synonyms: OPA5
Parent terms: is a autosomal dominant disease; is a Hereditary Optic Atrophies
Evidence codes: IEA electronic annotation

Associated genes (1):
- drp-1 (Dynamin-1-like protein drp-1): implicated via orthology, IEA based on DNM1L (Hsa)
